Organism: Mus musculus
Source: Mouse Genome Informatics, Mammalian Phenotype annotations of single-gene genotypes

Genes whose perturbation gives this phenotype (4):
- Nprl2 (NPR2 like, GATOR1 complex subunit): Nprl2<tm1.2Bpt>/Nprl2<tm1.2Bpt> PMID:26166573
- Nudt15 (nudix hydrolase 15): Nudt15<em1Maska>/Nudt15<em1Maska> PMID:31645647
- Fubp1 (far upstream element (FUSE) binding protein 1): Fubp1<tm1.1Dlev>/Fubp1<tm1.1Dlev> PMID:26774856
- Mecom (MDS1 and EVI1 complex locus): Mecom<tm2.2Aspe>/Mecom<tm2.2Aspe> PMID:24586749

Phenotype: decreased hematopoietic precursor cell number
less than the expected number of a hematopoietic cell that is a precursor of some other hematopoietic cell type
Identifier: MP:0014399
Synonyms: decreased HPC number; reduced haematopoietic precursor cell number
Parent terms: is a abnormal hematopoietic precursor cell number
